Kinase: NLK (nemo like kinase)
Species: Homo sapiens
Database: KEA3, HIPPIE library
Content: binding partners from HIPPIE

Interacting proteins (61):
- SKI (SKI proto-oncogene)
- RANGAP1 (Ran GTPase activating protein 1)
- PASK (PAS domain containing serine/threonine kinase)
- MYB (MYB proto-oncogene, transcription factor)
- FAM222B (family with sequence similarity 222 member B)
- MDM2 (MDM2 proto-oncogene)
- FOXO3 (forkhead box O3)
- LEF1 (lymphoid enhancer binding factor 1)
- TAB2 (TGF-beta activated kinase 1 (MAP3K7) binding protein 2)
- SETDB1 (SET domain bifurcated histone lysine methyltransferase 1)
- RCHY1 (ring finger and CHY zinc finger domain containing 1)
- KRTAP4-2 (keratin associated protein 4-2)
- NLK (nemo like kinase)
- CCP110 (centriolar coiled-coil protein 110)
- STAT5A (signal transducer and activator of transcription 5A)
- PKM (pyruvate kinase M1/2)
- STAT3 (signal transducer and activator of transcription 3)
- ATXN1 (ataxin 1)
- RBP2 (retinol binding protein 2)
- ELAVL1 (ELAV like RNA binding protein 1)
- TFDP1 (transcription factor Dp-1)
- HNRNPL (heterogeneous nuclear ribonucleoprotein L)
- OBI1 (ORC ubiquitin ligase 1)
- CNOT12 (CCR4-NOT transcription complex subunit 12)
- DAPK3 (death associated protein kinase 3)
- TRPS1 (transcriptional repressor GATA binding 1)
- QRICH1 (glutamine rich 1)
- GRN (granulin precursor)
- CUL1 (cullin 1)
- FBXW4 (F-box and WD repeat domain containing 4)
- FOXO4 (forkhead box O4)
- TCF7L2 (transcription factor 7 like 2)
- MAP3K7 (mitogen-activated protein kinase kinase kinase 7)
- TLE3 (TLE family member 3, transcriptional corepressor)
- SMAD4 (SMAD family member 4)
- CHD7 (chromodomain helicase DNA binding protein 7)
- KPNB1 (karyopherin subunit beta 1)
- RNF4 (ring finger protein 4)
- MYBL2 (MYB proto-oncogene like 2)
- FAM222A (family with sequence similarity 222 member A)
- MYBL1 (MYB proto-oncogene like 1)
- USP4 (ubiquitin specific peptidase 4)
- UBAP2L (ubiquitin associated protein 2 like)
- CTBP1 (C-terminal binding protein 1)
- CNOT2 (CCR4-NOT transcription complex subunit 2)
- ASGR1 (asialoglycoprotein receptor 1)
- SHANK2 (SH3 and multiple ankyrin repeat domains 2)
- CEP97 (centrosomal protein 97)
- CREBBP (CREB binding lysine acetyltransferase)
- CNOT3 (CCR4-NOT transcription complex subunit 3)
- KRTAP10-3 (keratin associated protein 10-3)
- ZHX3 (zinc fingers and homeoboxes 3)
- SDR16C5 (short chain dehydrogenase/reductase family 16C member 5)
- SKP2 (S-phase kinase associated protein 2)
- BACH1 (BTB domain and CNC homolog 1)
- TP53 (tumor protein p53)
- FOXO1 (forkhead box O1)
- CTNNB1 (catenin beta 1)
- FBXW5 (F-box and WD repeat domain containing 5)
- PPARG (peroxisome proliferator activated receptor gamma)
- HIPK2 (homeodomain interacting protein kinase 2)
